intermediate stratum of r10Lim
Mus musculus (genes given as human orthologs), Harmonizome dataset Allen Brain Atlas Adult Mouse Brain Tissue Gene Expression Profiles

Set type: tissue
Association: gene-tissue associations by differential expression of gene across tissues
Measurement: gene expression by in situ hybridization

High expression (778):
NKIRAS2, RARRES1, LZIC, CTH, PAQR3, HES2, CYB561A3, PINX1, PMS2, YWHAZ, GRIN1, HOXC6, ZNF24, CBY2, LY75, PHKG1, F11, MTHFD2, TPRKB, TAT, TAS1R3, TBC1D5, SLC12A8, HOXB6, AQP9,
GPX5, KCNIP1, METRNL, SLC4A8, MOS, PPEF1, HMGCLL1, CRLF2, MRPL39, SLX4, MAGEA11, DYNLT2B, GABRA2, CYP26B1, LOC101928991, AAAS, ZNF502, PDLIM2, SRPRB, KDM5D, HIKESHI, ASB11, PCDHB2, SCARB1, MIMS1,
GGN, DEPDC7, ZBTB35, ZNF511, SLIRP, CDC42BPB, NAA10, SZT2, BRICD5, RASEF, CD46, PRSS56, EIF5, KBTBD3, DDIT4, COQ3, MOSPD3, KLC2, MYB, BBC3, DENND2C, CDCA4, JAG2, TAPBP, SLC5A1,
IL15RA, BRAT1, ASB6, PYGO2, DENR, EFNA3, TMT1A, NUDT15, GMFB, CRISPLD2, VSNL1, AAMDC, ATP2C2, KLK12, TMEM139, VPS41, TFEC, SLC35A5, RIN2, IL21, BCL7B, WEE2, ADCY10, MRPL19, PSIP1,
VARS2, CYBC1, DOP1B, PPHLN1, ASPN, PPP2R5E, MTDH, TGM4, YWHAH, FOLR2, USP31, SEMA4C, MGME1, WDR81, SLC2A6, XKR9, OLFM4, TFRC, RARA, CENPP, MTOR, PNCK, CENPI, SMIM20, FKTN,
WNT1, KARS1, MC4R, HAO1, CYP4F8, ERAS, STMN3, TOR1AIP1, TSC22D4, MPP1, CDC5L, RHOV, DCUN1D3, SLC12A7, ATG14, ANKRD60, IL17F, FGF20, SNPH, PRSS21, CAPN3, CNDP1, CLHC1, PRRX2, MROH6,
PLK1, IRF9, LCN10, PCDHA12, OR11A1, SH2D4A, KBTBD11, NMU, TGFB1I1, LIPT2, GFUS, WNT2B, NAT10, CAPNS1, TRAPPC2L, DOK4, LSP1, PRLHR, AGBL1, FAM168B, WASHC1, CCDC185, RIGI, ING1, HSCB,
SLC22A15, PFN2, STAT1, IKZF1, E4F1, TULP4, OAS3, TMC4, BRD8, GAS1, ALDH1A2, DPP9, USP51, RGS19, GPR108, CA8, GPR157, KLHL24, FEZ1, VTA1, STPG3, CRPPA, IFT54, OPRK1, FANCA,
FBXO27, CBY3, MAT1A, CRADD, PLK3, WDR31, SMARCA2, GATA2, CTSW, TNFSF14, ZNF251, HDAC2, NOD2, OARD1, GLT1D1, OSGEPL1, BPIFA3, ELAC2, MOB4, RPL35A, CR1L, COIL, NFE2L2, ZNF654, NR1D1,
MPHOSPH9, TAF13, TNNI1, E2F6, LOC100132146, LRP3, STK10, MLXIPL, EVI2B, ZNF707, CCDC68, ETV3, PAM16, SLC60A2, ZNF326, STXBP1, HLX, PCMTD1, FNDC11, CMPK2, PLA2G2D, TAAR2, MIDEAS, CNIH1, FAM170B,
C21orf91, RASSF7, MAP4K5, KRT76, TRIM56, PIKFYVE, LRRC34, PAPOLA, HDGF, UBALD1, STX11, NAT1, UROS, PKD1L3, GHRH, PTPRT, E2F4, RUSF1, CFAP298, PBRM1, ITPR3, TIPRL, CLIC6, APOL6, MAP4K4,
PKNOX1, ANKRD33, CMTM2, CPLANE2, ENY2, WNT10B, DIP2B, SIT1, CEP57, CENPF, ING5, CAPN5, ARHGEF1, BCAS2, BACE2, PRSS42P, RGSL1, AANAT, ZBTB7C, LRRIQ4, HEMK2, KCNA7, LETMD1, TREX1, NFAM1,
ARAP3, IKBKB, H3C8, HECTD2, ITGAX, MYBL2, DENND5A, NRF1, PLAA, HMGA1, PAK4, SLC7A13, DNAI7, PAQR9, LSM1, GABARAP, DLX3, STAB2, KATNBL1, CAMSAP3, MCM5, DUT, CCDC47, RND1, ATP9B,
MS4A6A, SLC27A4, PODNL1, IHO1, TMEM62, BMAL2, GPR155, CDKN2B, CD22, COL2A1, TMEM114, PAX9, ATP6V1E1, PEX11B, TMEM252, KPNA1, DRC7, KCNA1, SCAND1, SIAH2, ARMCX5, USP5, RPS19BP1, OSTC, GLB1L3,
TUBB4A, GNG3, ZNF358, FBRS, SIGLEC9, GNE, VNN1, INA, HARS1, CEP164, METTL24, DRC3, PRELID3A, TRMT10A, BRDT, METTL14, TTI2, ETV6, OTOG, KRT35, C10orf71, DHX37, RSRC1, KXD1, HOXD9,
TBC1D15, ADGRF1, ABHD12, PLCD4, WDR89, SPRR1A, SNAP91, ZBTB1, SEMA4A, DGAT1, OPTN, SLC2A3, ADAMDEC1, ATRX, PRKD1, PDPN, ESF1, RSAD2, FIMP1, OOSP2, SLC38A2, GDI2, MRTO4, KCP, CCR5,
ANGPTL6, RIPPLY3, QDPR, BCL2L12, PGAP3, RNF208, KCNA3, CDC50A, SPATA13, HELB, LYNX1, RTN2, CASP8AP2, MRPS22, KCNS3, ZMPSTE24, HS3ST1, FNBP4, UIMC1, SLC6A16, ADM, TBX15, ETNK1, RYR2, SNURF,
OCIAD1, RERE, SLC36A4, VDAC3, SLC18A3, LVRN, KCNA2, NFX1, GATM, STAT3, WNT16, UGP2, ACSL5, ADRM1, VSX2, RHOF, DDR1, CLN8, MSH6, UGT8, FOXD3, DESI2, PLA2G4D, REEP4, SNX19,
CBLIF, NPDC1, ST8SIA1, BORCS8, WNT8B, LOC100505478, HELZ, ADAM9, SMIM23, VSIG10L, TRAF2, FECH, UNC93A, G0S2, ZNF513, AGTR1, AZIN2, APLNR, GTF2H4, ANKRD61, SLC9A8, PAK2, B4GALNT2, FAM170A, CCP110,
RPL13A, DNAJC9, SPATC1L, EAF1, DMWD, SLC16A6, AIF1, TBX10, CPN2, MOAP1, MLXIP, FAM174A, NUDT21, LCK, DTL, ZNF658, PEX11A, ARRDC2, PCDHGB5, DOCK8, NXF1, HECW1, PTPN9, RNF168, SYNRG,
CIAO1, CMTM4, SLC11A2, HYLS1, TGFB3, KLHDC2, SIGMAR1, CLEC14A, RTP1, P2RX3, MYC, MATCAP2, FASTKD1, ATF4, GPER1, DNAJB4, TNFRSF12A, RCL1, CHRNA10, MGMT, PPP2R3C, SAT2, NARS1, HS6ST1, TC2N,
LGALS9B, TCFL5, AMN, TLR5, VRTN, EFCAB7, ZBTB40, NUDT18, ZMYM1, CLU, FOXI1, CDKN2D, DNTTIP2, ENTR1, NLRP10, TBC1D2, MPZL3, NUTF2, HSF5, HGH1, STN1, NTF4, LIN54, CIMIP2B, KLHL12,
BCAS3, LRRN4, PHOSPHO1, CDKN2AIP, SFR1, IL12RB1, C3, BRS3, TNNI3, SCNN1G, RANBP17, DAP3, KRT12, SRARP, MPZ, SPO11, PTTG1IP, MYO1F, NPVF, JUN, APP, MCM3AP, PEX14, SCAMP3, SPMIP10,
MRPS2, VPS35L, CREB3L1, TMEM59L, CAMKMT, MRPS6, WRN, IKBKG, NEURL1B, TRIP6, CENPL, ATP7B, TCF7L1, TJP3, RWDD3, STX19, S100A4, MTF1, SLC16A4, TRIM25, PPP2R1B, PIGZ, TUBB1, RGS6, JUNB,
EPGN, PLBD2, TYMS, SH2D1B, ESS2, ATP6AP1, DND1, TMEM230, DHDDS, CCKAR, ADCY4, C5orf47, EEF2, SEC14L4, NT5DC1, SAR1B, NCAPD2, MTBP, RBM38, ZNF691, PAX4, FLVCR2, CASKIN2, TMED5, TRAPPC3,
HAPSTR1, CER1, FOXO4, YWHAQ, F2RL2, KCNC4, CMTM3, LRP12, CIT, IMPDH1, GARIN2, CDKL4, SPDL1, MBD3L1, ESRP2, PLG, TSHZ1, TSHB, PDGFA, SYT13, CMAS, FOXI2, PCSK7, APOA5, FBXO31,
LHX4, MARCHF8, FOXD2, NFIA, WFIKKN1, ERF, PFKFB1, PPP1R3B, UPF3A, VIP, MRM3, SPDYA, AKTIP, GRIPAP1, ANGPTL2, MRPL37, RIOK3, KIFC1, GGT6, ERVFRD-1, MSH4, PLLP, OMG, RNF20, LEPROTL1,
SMCR8, PRKDC, C1QL4, PELO, VIL1, KCNA10, TTC34, MFSD6, WNT4, TBX21, ACO2, RBM6, SLC19A2, SUV39H2, SYT3, NMRAL1, C6orf136, APAF1, MBP, CALCB, PTPN18, BLMH, SEMA6B, KLHL26, ERMARD,
BTBD16, ARHGEF10, ABCD4, ZNF518A, CDS2, IL17RB, GEMIN5, SNRPB2, HSPB2, TEKT4, MED8, AARS1, GNG7, LIG1, ST8SIA4, PIGT, DDX60, TSC22D1, NAXE, PRKAA1, TMEM43, ZNF438, BMAL1, IL33, TCERG1L,
BEND3, ARID3A, ZFP3, GYG1, ZBTB18, BRME1, MRPL33, PDK3, CNDP2, HOXA2, BEX3, NR1H3, ARL5B, B4GALNT3, THTPA, RTL8C, SERPINB1, NFXL1, TYR, PHAX, MIXL1, MTRES1, TFAP2A, GPATCH2L, FRMPD1,
TNFRSF10A, TAS2R38, MYL1, MAEL, C1orf53, HOXB5, TTC3, BHMT2, CALU, UBIAD1, ZC3HAV1L, ANKRD13C, PCYT1B, TAS2R31, EML1, ABHD11, SLC39A9, MMRN2, UBXN11, JAM2, HOXB2, GALNT5, ZNF280C, HSPB1, APC2,
HSPB7, ZNRD2, MRFAP1

Low expression (683):
INHA, NADSYN1, EXOSC10, ATAD1, DDB2, CYBB, JPH2, CTSC, SLC26A11, SRSF11, ARHGEF5, MAU2, TYROBP, SPAM1, NAGPA, DCAF13, CD53, PDX1, SETX, CASQ2, PXDN, PCDHGB3, PARP12, SPEF1, SMARCD1,
ZNF717, NME7, RNASE1, SACK1C, SULF2, NDUFAF3, TSNAX, CREG1, SLC6A3, TAB3, NHLH2, SPATS2, CCNJ, NAB1, HACL2, EPB41L2, SDHC, LAMC2, TEX38, SPMAP1, DDO, COMMD3, SH3RF2, ZC3H10, MTARC1,
BTBD6, C7, ANKRD23, SPATA2, TMEM164, OTUD4, ALDH3A2, MESP1, MYL6B, RPL22, SYDE2, CNOT6L, SAMD5, NT5C2, MFAP5, UBE2H, API5, ITPRIPL2, RDH5, PPIL4, ZFAND6, TTC23L, OR4D6, LRP6, SLC66A2,
CCDC125, ESYT2, CBX7, ATP6V1F, CA13, CHD3, LY86, FLAD1, PRKRIP1, MAP4K1, PCDHGA3, MCRIP1, PLPP5, METTL16, ERLEC1, SFSWAP, ARMCX2, MTA1, ADIPOQ, PMM2, STAT6, PRR15, ETFBKMT, PKM, PPP6R1,
MMADHC, ARIH2, ACAD10, AMMECR1L, NT5DC2, KLHL28, UNC45A, MAF1, SUZ12, DOLPP1, ARID4A, FKBP1A, TAGAP, SMAP1, ALDH6A1, EXT2, LURAP1, TTC24, R3HDM2, ZNF644, CLDN19, TRIM6, SAYSD1, MLYCD, PLPPR1,
CCNK, SUSD1, APIP, MAST3, TOGARAM2, ATG13, BIRC7, C2CD4C, PCDHGC3, LRP1, HM13, ARMCX3, SPCS1, NUCKS1, MACROH2A1, LRPAP1, PPAT, CLEC18B, TMEM245, GARRE1, SLC16A13, REEP2, SMAD3, CASR, FOXP4,
MAK16, DGKZ, DNAJC4, PSMG3, ADGRA2, CLTRN, LACTB2, TMEM132A, TRIM17, PEX7, GNL2, UBR3, MEGF6, NPEPPS, KBTBD7, NOL4L, LPL, MCUR1, SOX18, P4HA1, SYBU, GRIN2C, KDM5B, EMX2, DERL2,
MAPK7, CHRAC1, MATN4, LYSMD4, ELMO2, PNP, MATCAP1, ADNP2, MTFR1L, SPINDOC, GRK6, NCOA3, GEMIN6, NOS2, CEP112, SP3, FAM20B, ZNF280D, RAPH1, SYS1, RCBTB1, HOXD4, ACAD8, TP53RK, GUCY2F,
CTSA, CES3, ST6GAL2, PRR3, RPL11, IVNS1ABP, IQCC, NDEL1, LBH, GDPD4, ZNF250, ARHGAP20, RAC1, PSMD14, CXCL12, FEM1B, CILK1, POMGNT1, REL, MYADML2, SPRED1, HPDL, OIT3, SH3D19, CASP7,
SLC25A23, FUCA1, DHRS7B, RPL28, CDCA3, AWAT2, ANKRD42, PTPDC1, BBS9, TNFRSF17, EEF1G, RGS7BP, LTAP1, VCF1, SCYL3, MAT2B, PRR12, RNF19A, TRAM1, TPM3, DCLRE1C, GPX8, TMEFF2, RAC3, COCH,
CD300E, FAM220A, MYCBPAP, WDR36, DVL1, PPP4R4, CABP5, SLMAP, ARHGEF6, RPS3, TBC1D22A, CMKLR2, CREBBP, NUDC, RNASEK, CCNL1, C7orf25, TACC3, BPIFB2, TMBIM6, KDM3A, TMEM247, LANCL3, FGD5, GAPVD1,
ABHD16B, HSPBP1, NUDT3, FAM180A, ILK, FBXL14, RARG, CAMSAP2, SUN1, XAB2, RNF24, USP4, TUBGCP5, MCMDC2, TRPT1, MPPED2, CRIP3, LZTR1, SH2B1, TM4SF20, TM9SF3, KCTD12, VPS26A, EMSY, MADD,
RRP7A, SH3BP2, WHR1, NDUFS4, TBCK, EFCAB5, NUDT16L1, COMMD7, ZEB1, PTBP1, CKAP5, EFNB1, RSPH3, AGR3, XPC, PTPRN2, PIANP, MTMR1, SOX9, PCNX4, ATP13A1, HIPK1, CDC42EP2, AHR, CDC42SE1,
ENOX1, EDEM3, APOLD1, TMCO6, ATP6V0D1, RAD9B, WDR83, PDS5B, DDX31, CHAC2, EIF4E2, YTHDF3, ITPA, KLF15, SSPN, HNRNPLL, MFNG, AGO3, H4C16, RNF141, KLK10, DSN1, MCFD2, NEDD8, MB21D2,
GBP4, KCNJ9, AMZ2, MRPS16, DCAF12, ARCN1, H2BC17, ALCAM, SLC25A42, ACOX1, KRT5, UBP1, TFCP2L1, ZBTB43, ALKBH4, PDZRN4, FBLIM1, ECT2, TRIM55, CHMP7, KRT8, FSHR, MAPK4, SELENOW, UQCC2,
ZNF219, ACYP1, PYGO1, ALDH4A1, CENPM, SERPINA1, FOXH1, AP3M2, KRT82, CCDC28A, DDX41, HNRNPK, RPL31, ST18, TBC1D13, CFAP97, GRID2, IL34, AGFG1, SMC1B, CERT1, RAB24, CUL7, MFAP3, PCMTD2,
RHPN1, HCFC2, ETF1, ADAMTSL1, AGXT, TM4SF5, SDK2, SHANK3, CPOX, NECTIN2, HAUS5, CNNM1, EFHB, LTBP4, KCND3, CLP1, CDC23, CNOT10, CDK17, ZBTB11, WLS, EPHA5, SETDB1, FLCN, SPECC1,
SMAP2, ACADVL, CHCHD5, SRRT, MED27, WNT3A, EXOC3, EPM2AIP1, SFXN3, RIPK3, GABRA1, CTSF, CPXM2, SKIC8, SLC39A10, IFT38, APOH, GLT6D1, AKAP1, POLDIP3, MGAT4C, MALSU1, SLC35G6, GFOD1, RAB5A,
MYO1B, CNOT7, PARP4, APH1B, ODAM, PCDHGA4, SNX30, CGAS, KCTD17, LPO, PSMB4, CLPS, PCCA, MRPS17, RAP1B, NONO, GPBP1, SORCS3, CABIN1, ANK3, SNRNP200, MLLT3, CALHM2, LNX2, TRMT2A,
FERMT2, FMO1, SDHAF3, CFAP44, ASPSCR1, ATP5PD, RTL6, SLC46A3, FOXO3, RIN1, MFGE8, LOC102723903, EDN2, EFNA1, GCA, PLAGL1, DEPDC1B, ACKR5, RHOT2, TAFA3, TMEM47, TTC5, GTPBP1, B3GAT1, UNC79,
VPS45, ZNF606, TBC1D8, GLMN, PCNX1, SLC6A19, ESAM, FERMT1, CPS1, SUSD5, ARAP2, TMEM106B, TRAFD1, ATXN7L1, RBM12B, DNAJC10, NUP214, ZNF236, NELL2, CD69, DR1, ZNF664, RHBDL1, NLGN3, C15orf40,
TDRD9, TTC8, ELFN2, UBR7, SSC5D, FLRT1, SETD3, TRIM44, ROM1, LEMD2, ATF7IP, APBA3, ZRANB3, DENND1A, TPD52, TCOF1, UBL7, MXD4, UNKL, SAMD7, SUPT4H1, MMP10, EDNRB, KBTBD2, CHPF2,
HNRNPL, IFI35, SCNN1A, SENP6, CDK2AP2, LHPP, CORO1B, OXNAD1, RLN1, SHTN1, DERL1, SETD2, YIPF3, CLDN17, BPIFB4, GMEB1, SLC38A5, SFI1, KLHDC3, CGREF1, DNAJC5B, H2AC25, ENKUR, SULF1, TNPO2,
WIPF1, GAMT, METTL8, PLCL2, NAGLU, CCDC60, OSBPL11, NIPAL2, BRK1, OLFML3, EYA4, COPG1, PLEKHA4, ING2, SNX6, EDC4, ZNF365, CA4, RASSF10, WBP1, ATN1, IGFBP4, LOXL3, ELP2, TAPBPL,
CYB561, GAS7, SUPT5H, SNRNP70, COQ8A, PSMD3, TMED7, LRRC38, SYNGR1, TRMT44, CCL2, CYC1, RPS21, UBN1, SEMA3G, TNRC6C, SLC25A19, BNIP5, IL1RAP, AP1M2, PXK, UBE2D3, RPRM, USP46, RETREG2,
CSNK1A1, AEBP1, PPA2, MRPL27, TMEM175, CXXC4, TNFSF4, PPRC1, KCNC1, PDE4DIP, PDZD11, TCP11L2, BRIP1, EIF2B1, PLA2G4F, EHHADH, METTL9, TMEM108, KCTD11, BCL7A, OAF, TUT7, DNAI4, AK1, TSKU,
PDLIM5, KCNIP3, DYRK2, FARP1, KATNAL1, GATD1, KLF2, THYN1, AGO2, SLC35E4, ACTRT2, NAA40, PRP4K, SPG21, GSK3B, GLB1L2, DDX24, PCDHGA6, SIMC1, OR9Q1, TMC5, HSF1, MRPL38, DSCAM, ST14,
MIEF2, SIKE1, CCNG2, TMEM41A, TRPC3, FAM133B, TNNT1, TAOK1
